Organism: Macaca mulatta
Source: Gene Ontology annotations
Aspect: biological process
Evidence codes: IEA electronic annotation

Genes annotated directly (1):
- NQO2: involved in, IEA

Further genes annotated to more specific terms (16):
- COQ6 (coenzyme Q6, monooxygenase)
- A0A5F8AN44
- COQ2 (coenzyme Q2, polyprenyltransferase)
- COQ8B (coenzyme Q8B)
- AIFM2 (AIF family member 2)
- COQ9 (coenzyme Q9)
- UBIAD1 (UbiA prenyltransferase domain containing 1)
- PDSS2 (decaprenyl diphosphate synthase subunit 2)
- COQ3 (coenzyme Q3, methyltransferase)
- COQ8A (coenzyme Q8A)
- RTN4IP1 (reticulon 4 interacting protein 1)
- COQ4 (coenzyme Q4)
- PDSS1 (decaprenyl diphosphate synthase subunit 1)
- NQO1
- COQ5 (coenzyme Q5, methyltransferase)
- COQ7 (coenzyme Q7, hydroxylase)

GO term: quinone metabolic process
The chemical reactions and pathways involving quinone.
Identifier: GO:1901661
Synonyms: quinone metabolism
Parent terms: is a ketone metabolic process
Child terms with annotated genes: ubiquinone metabolic process (16); quinone biosynthetic process (14)
